Gene set: TG(20:3(5Z,8Z,11Z)/20:2n6/18:3(9Z,12Z,15Z))
Species: Homo sapiens
Database: Harmonizome dataset HMDB Metabolites of Enzymes
Link: http://www.hmdb.ca/metabolites/HMDB51186
Set type: metabolite
Association: protein-metabolite associations by manual literature curation
Measurement: association by literature curation

Genes (34):
- MOGAT3 (monoacylglycerol O-acyltransferase 3)
- CETP (cholesteryl ester transfer protein)
- CPT2 (carnitine palmitoyltransferase 2)
- APOA4 (apolipoprotein A4)
- CEL (carboxyl ester lipase)
- MTTP (microsomal triglyceride transfer protein)
- PNLIP (pancreatic lipase)
- LPL (lipoprotein lipase)
- LIPE (lipase E, hormone sensitive type)
- APOA1 (apolipoprotein A1)
- CES1 (carboxylesterase 1)
- APOA5 (apolipoprotein A5)
- LIPC (lipase C, hepatic type)
- PLB1 (phospholipase B1)
- MOGAT2 (monoacylglycerol O-acyltransferase 2)
- APOC3 (apolipoprotein C3)
- P4HB (prolyl 4-hydroxylase subunit beta)
- SLC27A1 (solute carrier family 27 member 1)
- CPT1B (carnitine palmitoyltransferase 1B)
- CD36 (CD36 molecule (CD36 blood group))
- PNPLA4 (patatin like domain 4, phospholipase and triacylglycerol lipase)
- PNPLA3 (patatin like domain 3, 1-acylglycerol-3-phosphate O-acyltransferase)
- LIPF (lipase F, gastric type)
- LIPG (lipase G, endothelial type)
- DGAT1 (diacylglycerol O-acyltransferase 1)
- LIPA (lipase A, lysosomal acid type)
- MGLL (monoglyceride lipase)
- DGAT2 (diacylglycerol O-acyltransferase 2)
- CPT1A (carnitine palmitoyltransferase 1A)
- PNLIPRP2 (pancreatic lipase related protein 2 (gene/pseudogene))
- PNLIPRP1 (pancreatic lipase related protein 1)
- APOB (apolipoprotein B)
- MOGAT1 (monoacylglycerol O-acyltransferase 1)
- APOE (apolipoprotein E)
